# cellular response to starvation

Organism: Arabidopsis thaliana
Source: Gene Ontology annotations
Aspect: biological process
Evidence codes: IBA biological aspect of ancestor; IEA electronic annotation; IEP expression pattern; IMP mutant phenotype; TAS traceable author statement

Any process that results in a change in state or activity of a cell (in terms of movement, secretion, enzyme production, gene expression, etc.) as a result of deprivation of nourishment.

Genes annotated directly (10):
- AT3G49630 (2-oxoglutarate (2OG) and Fe(II)-dependent oxygenase superfamily protein): acts upstream of or within, TAS PMID:11080291 | involved in, IEA
- VPS41 (vacuolar protein sorting 41): involved in, IBA
- RAPTOR1 (Regulatory-associated protein of TOR 1): involved in, IBA
- RAPTOR2 (regulatory-associated protein of TOR 2 (RAPTOR2)): involved in, IBA
- AT3G50210 (2-oxoglutarate (2OG) and Fe(II)-dependent oxygenase superfamily protein): acts upstream of or within, TAS PMID:11080291 | involved in, IEA
- bZIP1 (basic leucine-zipper 1): involved in, IEP PMID:21278122
- BZIP53 (basic region/leucine zipper motif 53): involved in, IEP PMID:21278122
- DIN11 (2-oxoglutarate (2OG) and Fe(II)-dependent oxygenase superfamily protein): acts upstream of or within, TAS PMID:11080291 | involved in, IEA
- BZO2H3 (bZIP transcription factor family protein): involved in, IMP PMID:26263501
- ATG8E (AUTOPHAGY 8E): acts upstream of or within, IEP PMID:15860017

Further genes annotated to more specific terms (174):
PCK1, RHS13, PAH2, AT1G04770, MYB2, AT3G42770, AT3G54470, IREG2, PHT1;1, AT1G47485, SUE4, AT1G55460, NPC5, SPX4, AT1G43910, DCL2, SWEET17, SWEET16, SQD2, LPR2, RGF1, BGLU21, AT1G06830, HRS1, ATG8G,
CAT1, AT1G12080, NPC3, PDR2, AT5G03545, RIF10, MIPS2, NUDT17, PAP25, AT3G25795, VIP1, CAT3, NIT3, PHF1, ILA, APG8H, AT1G18420, ASN1, ALN, UPP, AT5G66815, MYB72, UGP1, AT1G21400, LPR1,
ATG8B, LSU2, AT1G16950, bHLH38, PYRB, PHO2, BCE2, BHLH101, AT1G25550, EIL1, CEP8, AT3G50610, PHO1, NUDT18, ATG10, SPL7, AT3G25790, AT2G47880, AGL26, PAH1, AT1G62480, HK3, AT1G12390, APG8A, ACDO1,
APS2, EIL3, AT3G24120, SAB, MYB34, ndhJ, SULTR1;2, PRP3, SQD1, AT3G59370, SS2, MGDC, PPCK2, PHR1, NUDT16, APG5, AT2G23440, ATG8F, SPX3, FBX2, TIR1, SIZ1, PCAP1, DIN4, CARA,
PERK13, AT4G12090, RNS1, BHLH100, AT1G29290, AT5G22794, SNF4, ATG6, SEH1H, SPX1, CAT2, AT5G63060, DUR3, CEP7, ATSDI1, AL6, PHT1;2, ATG8D, bHLH39, MYB29, PAP11, PAP10, PAP6, PAP12, TOM40,
SERAT2;1, FRD3, PYE, BHLH32, AT5G35735, WOL, MYB62, LSU1, WRKY6, AT4G39690, SPX2, AT1G62880, PS2, ACO1, GRF3, CIPK9, PAP5, CLE14, MYB28, MGL, AT1G67480, NUDT21, PHO1;H1, APS3, AT1G59835,
GCN2, ETO1, CARB, PES1, AT2G35612, MGD2, PPC1, NUDT4, AT5G66816, AT1G79600, NUDX13, ATG8H, CBL1, PLDP2, ATG8C, BTS, NPX1, DGD2, PLDEPSILON, AT1G18910, PAP19, APG7, RGF2, PES2

Identifier: GO:0009267
Parent terms: is a cellular response to nutrient levels; is a cellular response to stress; is a response to starvation
Child terms with annotated genes: cellular response to nitrogen starvation (46); cellular response to sulfate starvation (14); cellular response to iron ion starvation (8); cellular response to magnesium starvation (1); cellular response to sulfur starvation (8); cellular response to phosphate starvation (88); cellular response to amino acid starvation (3); cellular response to copper ion starvation (2); cellular response to glucose starvation (1); cellular response to sucrose starvation (7); cellular response to potassium ion starvation (8); cellular response to calcium ion starvation (1); cellular response to boron-containing substance deprivation (1)
